mRNA_KLF4_19796622
Homo sapiens, Harmonizome dataset ESCAPE Omics Signatures of Genes and Proteins for Stem Cells

Study: PMID:19796622
Set type: PubMedID
Association: gene-PubMedID associations by PubMedID of publication reporting gene signature
Measurement: association by data aggregation

Genes (2169):
A1BG, AARD, ABCA1, ABCA5, ABCA7, ABCB1, ABCB5, ABCC3, ABCC8, ABCD1, ABCG4, ABCG5, ABHD5, ABHD6, ABI3, ABI3BP, ABLIM1, ABLIM2, ABR, ABTB2, ACAA2, ACADM, ACBD4, ACER1, ACKR3,
ACKR5, ACOX2, ACP3, ACP5, ACP7, ACSBG1, ACSS3, ACTL7B, ACVRL1, ADA, ADAM11, ADAM15, ADAM20, ADAM29, ADAM32, ADAMTS17, ADAMTS2, ADAMTS8, ADAMTSL4, ADAMTSL5, ADCY2, ADCY4, ADGRA2, ADGRB1, ADGRD1,
ADGRE5, ADGRG1, ADGRL3, ADI1, ADM, ADORA1, ADRA2B, ADRB1, ADRB2, ADSS1, AFAP1, AFAP1L1, AFAP1L2, AFMID, AFP, AGA, AGPAT2, AGT, AHNAK, AHNAK2, AHSG, AIFM2, AK3, AK5, AKR1E2,
AKT2, ALDH1A3, ALDH1L1, ALDH3A1, ALG9, ALOX12B, ALOX15B, ALOXE3, ALPG, AMIGO1, AMIGO2, AMIGO3, AMOTL2, AMPH, ANG, ANGPT1, ANGPT4, ANKK1, ANKRD22, ANKRD33B, ANKRD35, ANKRD37, ANKRD42, ANKRD44, ANKRD66,
ANO1, ANO2, ANTXR1, ANXA10, ANXA2, ANXA3, ANXA7, ANXA9, AOX1, AP2A2, APCDD1, APOB, APOC2, APOC4, AQP3, AQP5, AQP7, AQP8, AQP9, ARAP1, ARAP2, ARC, ARG2, ARHGAP20, ARHGAP27,
ARHGAP45, ARHGEF1, ARHGEF10L, ARHGEF15, ARHGEF17, ARHGEF19, ARHGEF26, ARHGEF4, ARHGEF5, ARID3A, ARID4A, ARIH2, ARL4D, ARL6IP6, ARMC2, ARMC3, ARRB1, ARSB, ASAP2, ASGR2, ASIC2, ASIP, ASPA, ASPG, ASPRV1,
ASS1, ASZ1, ATAD2B, ATE1, ATF3, ATG2A, ATG4C, ATN1, ATP11B, ATP1A1, ATP1A2, ATP1A3, ATP1B1, ATP2A3, ATP2B2, ATP2C2, ATP5F1D, ATP5PB, ATP6V0A4, ATP6V1C2, ATPSCKMT, ATXN7L3, AUP1, AVEN, AVIL,
B3GALNT1, B3GNT3, B3GNT8, B4GALNT1, BAALC, BAAT, BAIAP2, BARX1, BASP1, BATF2, BCAN, BCAS3, BCHE, BCL6, BCORL1, BDKRB2, BEX1, BGLAP, BGN, BHLHA9, BHLHE22, BHMT, BHMT2, BICC1, BLVRA,
BMP1, BMP4, BMP7, BMP8A, BOC, BRCA2, BTN1A1, BTN2A2, BTNL9, BUD13, C11orf52, C11orf87, C12orf60, C15orf62, C16orf89, C1orf115, C1orf21, C1QL1, C1QL2, C1QL3, C1QTNF1, C1QTNF2, C1QTNF5, C1QTNF6, C1QTNF9,
C1R, C1RL, C1S, C2CD4B, C2CD4C, C3orf52, C3orf70, C3orf80, C4A, C4B, C5orf15, C6orf120, C8A, CAB39, CABP1, CABS1, CACNA1S, CACNA2D2, CACNA2D3, CACNB1, CACNG8, CADM4, CALB2, CALCB, CALCOCO2,
CALHM5, CALHM6, CALM3, CALML3, CAMK2A, CAMK2D, CAMK2N1, CAMK4, CAND1, CAP1, CAPG, CAPN1, CAPN10, CAPN2, CAPN5, CAPNS1, CARD10, CARD11, CASKIN1, CASKIN2, CASTOR1, CATSPERZ, CAVIN1, CAVIN3, CBFA2T3,
CBLIF, CBX4, CBX8, CCDC150, CCDC169, CCDC177, CCDC180, CCDC33, CCDC43, CCDC6, CCDC61, CCDC68, CCDC88A, CCDC88B, CCER1, CCL19, CCN1, CCN3, CCNA1, CCND3, CCNJL, CCSER1, CD163, CD1D, CD200R1L,
CD22, CD248, CD300LF, CD302, CD37, CD3E, CD52, CD53, CD55, CD63, CD79B, CD80, CD81, CD83, CD8A, CD9, CDC20, CDC26, CDC42EP2, CDH19, CDIN1, CDIPT, CDK18, CDK5R2, CDKN1A,
CDKN1C, CDR2L, CDRT4, CDX1, CDX2, CEACAM1, CEACAM19, CEACAM5, CEBPA, CEBPB, CELF3, CELF5, CEP350, CEP57L1, CERS4, CFAP100, CFAP206, CFAP263, CFAP410, CFAP43, CFAP45, CFAP57, CFAP65, CFAP90, CFAP91,
CFAP96, CFI, CFP, CGAS, CHADL, CHCT1, CHD5, CHGB, CHI3L1, CHL1, CHMP4C, CHMP5, CHP2, CHPF, CHRDL2, CHRM3, CHRNA1, CHRNG, CHST1, CHST13, CHST2, CHST8, CHSY3, CIAO3, CILP,
CIMAP1D, CIMAP2, CISD3, CITED1, CKB, CKLF, CKMT2, CLCA3P, CLCA4, CLCN2, CLDN15, CLDN20, CLDN23, CLEC10A, CLEC11A, CLEC2L, CLIC1, CLIC3, CLIC4, CLIP2, CLTB, CLTC, CLU, CMBL, CMIP,
CMPK2, CMTM1, CMTM3, CMTM7, CNGA3, CNKSR2, CNTNAP2, CNTNAP3, COL11A2, COL13A1, COL26A1, COL4A1, COL5A1, COL5A2, COL5A3, COL7A1, COL9A2, COLGALT1, COMP, COQ10B, COTL1, COX17, COX6B2, COX8C, COXFA4L2,
COXFA4L3, CPB1, CPB2, CPEB2, CPEB3, CPLX1, CPM, CPNE8, CPXM1, CPXM2, CPZ, CRABP1, CRACDL, CREB3, CREB3L3, CRHBP, CRHR2, CRIM1, CRIP2, CRLF1, CRTAC1, CRTAP, CRYAA, CRYAB, CRYGN,
CRYM, CRYZ, CSF3R, CSMD2, CSPG4, CSPG5, CSRNP2, CSRP1, CSRP3, CST11, CST7, CST9, CSTB, CTDSP2, CTIF, CTNNA1, CTNND2, CTSB, CTSD, CTSH, CTSK, CTTNBP2, CUL5, CUX2, CWH43,
CX3CL1, CXCL10, CXCL14, CXCL3, CXCL5, CXorf65, CYGB, CYLC2, CYP1A2, CYP24A1, CYP26A1, CYP2C8, CYP2F1, CYP2S1, CYP2U1, CYP4F12, CYP4F22, CYP4F3, CYS1, CYTH3, DAPK1, DAPK2, DAZL, DBN1, DBX1,
DCAF12L1, DCBLD1, DCC, DCLK1, DCLK3, DCN, DCTN2, DDAH1, DDAH2, DDHD1, DDIT4L, DDR2, DDX19A, DDX54, DEF6, DEFA4, DEFB119, DENND1C, DENND2B, DENND3, DES, DGLUCY, DHH, DHRS2, DHX16,
DIAPH3, DIO3, DIO3OS, DIPK1B, DISC1, DISP1, DISP2, DISP3, DIXDC1, DKK3, DKKL1, DLEU2, DLG5, DLGAP1, DLGAP2, DLGAP3, DLGAP4, DLX3, DLX4, DMGDH, DMKN, DMRT2, DMRT3, DMRTC2, DMTN,
DNAH17, DNAH2, DNAH7, DNAH8, DNAI7, DNAJA4, DNAJB13, DNAJB14, DNAJB3P, DNAJB8, DNAJC21, DNAJC4, DNPEP, DOCK2, DOCK8, DOCK9, DPF3, DPYSL2, DPYSL3, DPYSL5, DRD5, DRP2, DSC2, DSCAM, DSG1,
DSG2, DST, DTD1, DTD2, DUOX1, DUOX2, DUSP13B, DUSP8, DYNC1I1, DYNLT3, DYRK4, ECEL1, ECHDC3, ECM1, ECSCR, EDN1, EDNRA, EEF1A1, EFCAB5, EFHB, EFHD2, EFNA3, EFNA4, EFNA5, EFNB1,
EFNB3, EGF, EGFL8, EGFR, EHBP1, EHBP1L1, EHD1, EHD3, EHF, EIF1AX, EIF2S2, EIF5A, ELAVL3, ELF5, ELFN1, ELN, ELOVL1, ELOVL3, ELOVL6, ELOVL7, ELP4, EMILIN2, EML1, EML2, EML3,
EMP1, EMP2, EMP3, EN1, ENDOD1, ENG, ENTREP1, ENTREP2, EPB41L1, EPHA2, EPHB1, EPHB2, EPHB3, EPHX1, EPHX3, EPM2A, EPOP, EPPK1, EPX, ERBB2, ERBB3, ERCC4, ERG, ESD, ESPN,
ESR1, ESX1, ESYT3, ETFB, ETHE1, ETNK2, ETS2, EVA1A, EVA1B, EVI5L, EVPL, EVX1, EXOC3L2, EXOC3L4, EXT2, EYA2, FADS6, FAH, FAM110D, FAM131C, FAM151B, FAM161A, FAM170B, FAM171A1, FAM181B,
FAM219A, FAM229A, FAM229B, FAM234B, FAM241A, FAM3B, FAM81A, FAM89A, FANCD2OS, FARP1, FAS, FASLG, FBXL16, FBXL21P, FBXO17, FBXO2, FBXO24, FBXO27, FBXO34, FBXO4, FCGR2A, FCGR2B, FCGRT, FDXR, FES,
FETUB, FFAR2, FGA, FGD2, FGF1, FGF13, FGF16, FGF18, FGF22, FGF3, FGFR4, FHDC1, FHIP1A, FHL2, FIG4, FKBP14, FKBP5, FLJ22184, FLNB, FLNC, FLRT1, FLRT2, FLRT3, FLT1, FLT3LG,
FLT4, FLVCR2, FNDC1, FNDC3B, FNDC9, FOSL1, FOSL2, FOXC1, FOXC2, FOXG1, FOXL2, FOXN4, FOXO6, FOXR1, FRAT1, FRMD6, FRRS1, FRY, FRYL, FSCN1, FSTL5, FTHL17, FTL, FURIN, FUT2BP,
FXYD4, FXYD5, FYN, FZD10, G0S2, GAA, GABARAPL2, GABRA1, GABRG1, GABRP, GADD45B, GALNT1, GALNT10, GALNT14, GALNT16, GALNT2, GALNT7, GAS6, GAS7, GAST, GATA1, GATA2, GATA4, GATA5, GATD3,
GCH1, GCNT3, GDAP1, GDF10, GDF15, GDPD5, GGT1, GJA4, GJB4, GJB5, GLIS2, GLRA1, GLRB, GLTP, GMFG, GMNN, GNA11, GNA15, GNAI2, GNAZ, GNG12, GNG13, GNG7, GNGT2, GOLGB1,
GOLM1, GOLT1A, GPAT2, GPAT3, GPHA2, GPR135, GPR137B, GPR20, GPR27, GPR37L1, GPR45, GPR83, GPRC5A, GPRC5C, GPRIN2, GPX1, GRAMD1A, GRAMD1B, GRB14, GRB2, GRID1, GRID2, GRID2IP, GRIK4, GRIK5,
GRIN1, GRIN2D, GRIN3A, GRIP2, GRK3, GRN, GSAP, GSG1, GSN, GSTA1, GSTA2, GSTA3, GSTO1, GSX1, GTF2A1, GTF2A1L, GUCA1A, GULOP, GUSB, GYPC, GYS1, H1-0, H1-2, H2BC12, H2BC14,
H2BC15, H2BC3, H2BC8, H2BW2, H3C2, H6PD, HACD4, HAGHL, HAL, HAND1, HARBI1, HBE1, HBEGF, HCK, HCN2, HDC, HDGFL3, HEBP1, HECW2, HELZ, HEPACAM, HES1, HEXIM1, HHAT, HHEX,
HIC1, HID1, HIGD2A, HIP1, HK1, HKDC1, HLA-A, HLA-DRB5, HLA-E, HM13, HMCN2, HMG20B, HMGA2, HMGCS1, HMGN3, HMX1, HMX3, HORMAD2, HOXC11, HOXC12, HOXC13, HOXC9, HPS6, HR, HRC,
HRCT1, HRH3, HRK, HROB, HS3ST3A1, HSH2D, HSPA12A, HSPA12B, HSPA1A, HSPA1B, HSPA8, HSPB1, HSPB2, HSPB3, HSPB7, HSPB8, HSPG2, HTR1D, HTRA1, HTRA3, HUWE1, HYAL2, HYDIN, ICAM2, ID1,
ID2, ID3, IDH1, IDO1, IDO2, IFNB1, IFNG, IGF2-AS, IGFBP6, IGSF21, IGSF5, IKBKE, IL10RB, IL11, IL15RA, IL17F, IL1R2, IL20RB, IL23A, IL27RA, IL2RB, IL34, IL36B, IL6R, ILDR2,
INAFM1, INHBB, INPP4B, INPP5A, INS, INSL3, INSYN1, IQCF5, IRAK4, IRF2, IRF5, IRS2, IRX2, ISL2, ISLR2, ISM1, ISX, ITGA11, ITGA3, ITGA5, ITGA8, ITGA9, ITGAV, ITGB3, ITGB4,
ITGB7, ITLN1, ITM2B, ITPK1, ITPKA, ITPKB, ITPR3, ITPRIPL2, IVNS1ABP, JADE2, JAK1, JAK2, JAK3, JAKMIP1, JAM2, JDP2, JUN, JUND, KALRN, KANK4, KAT2A, KAZALD1, KAZN, KBTBD13, KCNA1,
KCNA6, KCNA7, KCNAB2, KCNAB3, KCNB1, KCNC4, KCND2, KCNE1, KCNE2, KCNG1, KCNG4, KCNJ10, KCNJ12, KCNK12, KCNK6, KCNMB2, KCNN2, KCNS1, KCNS2, KCNS3, KCP, KCTD1, KCTD12, KCTD15, KCTD16,
KDELR3, KDM2B, KDM6B, KDR, KHDC1L, KHSRP, KIAA0040, KIAA0319L, KIAA0408, KIAA1549L, KIF26A, KIF26B, KIFC1, KIRREL1, KISS1R, KLF10, KLF17, KLF3, KLF8, KLHDC1, KLHL22, KLHL29, KLHL3, KLK10, KLK12,
KLK13, KLK15, KLK3, KLK5, KLK6, KLK7, KLK8, KLRB1, KLRG2, KRT12, KRT14, KRT15, KRT16, KRT17, KRT18, KRT19, KRT20, KRT23, KRT25, KRT27, KRT28, KRT35, KRT5, KRT6A, KRT7,
KRT71, KRT75, KRT79, KRT8, KRT84, KRTAP2-4, KRTAP4-3, KRTAP4-4, KRTAP5-1, KRTDAP, KY, LAD1, LALBA, LAMA1, LAMA3, LAMA4, LAMA5, LAMB3, LAMC2, LAPTM5, LARP6, LAT2, LATS2, LAYN, LCE3B,
LCE3C, LDAF1, LDAH, LDHAL6B, LDLRAD4, LEFTY2, LEMD1, LEMD2, LETMD1, LGALS1, LGALS3, LGALS4, LGALS7, LGI1, LGI3, LGMN, LGR5, LGR6, LHX3, LHX5, LHX9, LILRB3, LIM2, LIMCH1, LIMK1,
LIMS2, LINGO1, LIPG, LLGL2, LMCD1, LMNA, LMOD3, LMX1A, LNPEP, LNX1, LOC100505767, LONP2, LONRF1, LONRF2, LOXHD1, LOXL1, LOXL4, LPAR1, LPAR3, LPIN1, LRCH1, LRIT3, LRMDA, LRP10, LRP12,
LRPAP1, LRRC34, LRRC49, LRRC4B, LRRC8C, LRRC8E, LRRFIP1, LRRIQ4, LRRN3, LRRN4CL, LSP1, LTA, LUZP2, LY6H, LY6K, LY75, LYPD2, LYSMD1, M1AP, MAB21L4, MACF1, MAD2L1BP, MADD, MAGEB4, MAGEE2,
MALL, MAN1C1, MAN2B2, MANEAL, MANSC1, MAP2, MAP2K6, MAP3K6, MAP4, MAP4K1, MAP6, MAPK11, MAPT, MARCKSL1, MARS2, MATN4, MB21D2, MBD5, MBLAC2, MBNL2, MBOAT1, MBOAT2, MCFD2, MCOLN2, MCRIP2,
MCU, MDFI, MDFIC, MDGA1, MDH2, ME1, MECOM, MEIS3, MESP1, METTL15, METTL24, METTL26, MFNG, MFRP, MFSD12, MFSD2A, MFSD2B, MFSD6, MFSD8, MGAT4C, MGAT5, MGAT5B, MGLL, MIAT, MICAL2,
MICAL3, MICU1, MID2, MIDN, MINDY2, MISP, MKRN2OS, MLANA, MLC1, MLLT3, MLPH, MLX, MME, MMP14, MMP15, MMP17, MMP2, MMRN2, MNMIP1, MOB3C, MOCS1, MOCS2, MORN5, MOV10, MOV10L1,
MOXD2P, MPP4, MPPED1, MPPED2, MPST, MPZL2, MRAS, MRGPRF, MRPS6, MRTFA, MS4A6A, MSC, MSLN, MST1R, MT4, MTARC2, MTCH1, MTCL3, MTM1, MTMR11, MTVR2, MUC13, MUC20, MUC4, MUSTN1,
MYBPC1, MYBPC3, MYBPH, MYBPHL, MYH13, MYH4, MYH8, MYL10, MYL11, MYL12B, MYL2, MYL4, MYL7, MYO18A, MYO18B, MYO1A, MYO1B, MYO1C, MYO1E, MYO1G, MYO3A, MYO7A, MYO7B, MYOC, MYOCD,
MYOF, MYOM1, MYORG, MYOT, MYOZ1, MYPN, MYRFL, NAALAD2, NABP1, NAGS, NANOS1, NAT2, NAT8B, NBL1, NCAM1, NCCRP1, NCEH1, NCF2, NCKAP1L, NCKAP5, NCMAP, NCOA6, NCS1, NDN, NDRG1,
NECTIN1, NECTIN4, NEDD4L, NEDD9, NELFA, NETO2, NEUROD2, NF1, NFAM1, NFATC2IP, NFATC4, NFE2, NFE2L1, NFE2L3, NFIC, NFKBIA, NGEF, NGFR, NHERF4, NHSL3, NIBAN1, NIBAN2, NID1, NIM1K, NINJ2,
NIPAL1, NIPAL3, NIPSNAP3A, NKPD1, NKX1-1, NKX2-6, NKX6-2, NLGN2, NLRP4, NLRX1, NME1-NME2, NME2, NMNAT3, NNT, NOA1, NOD2, NODAL, NOL4L, NOS1, NOS1AP, NOS3, NOTCH4, NOVA2, NPAS2, NPB,
NPC1L1, NPHP3, NPM3, NPPB, NPPC, NPR3, NPTX1, NPVF, NR0B2, NR1I2, NR1I3, NR2E3, NR2F1, NR4A1, NR4A3, NR5A2, NRG2, NRXN2, NSG1, NSL1, NT5E, NTF4, NTM, NTN1, NTRK2,
NTRK3, NUAK1, NUAK2, NUB1, NUCKS1, NUDT7, NUMBL, NUPR1, NXNL2, OAF, OAS1, OCIAD2, OCM, OCRL, OLFML2B, OLIG1, OPN3, OPN4, OR10A5, OR13D1, OR1E2, OR2F1, OR2T4, OR4D11, OR4D5,
OR4D6, OR4F6, OR52N4, OR56A3, OR56B1, OR5M8, OR6B3, OR6N2, ORAI1, OSBPL10, OSM, OTOP2, OTUD7A, OXSM, P2RX4, P2RX7, P2RY2, P2RY6, P4HA2, P4HTM, PABPC1, PACSIN2, PADI1, PADI2, PADI3,
PADI4, PAGR1, PAK1IP1, PAK4, PALLD, PALM3, PAMR1, PANK3, PANX1, PAPOLB, PAPSS2, PAQR5, PAQR6, PAQR9, PARD3, PARVB, PBLD, PBXIP1, PCDH12, PCDH17, PCDHAC1, PCDHGB2, PCDHGB4, PCGF5, PCK1,
PCLO, PCOLCE, PCOLCE2, PCP4, PCSK6, PDC, PDCD1, PDE10A, PDE4DIP, PDE8A, PDE9A, PDGFA, PDGFRB, PDGFRL, PDHA2, PDHX, PDILT, PDK2, PDLIM4, PDLIM7, PDZD2, PDZD7, PECAM1, PEMT, PENK,
PERP, PF4, PFKFB4, PFN3, PFN4, PGBD5, PGF, PGLYRP1, PGM5, PGPEP1L, PHACTR2, PHF11, PHGDH, PHKG1, PHLDA1, PHLDA2, PHLDA3, PHLDB1, PHOX2A, PI16, PIF1, PIGT, PIGZ, PIK3R3, PIK3R6,
PIM1, PIP4K2A, PITPNM2, PITX1, PIWIL1, PIWIL2, PKD2L1, PKHD1, PKP1, PLA1A, PLA2G12B, PLA2G4C, PLA2G4E, PLA2G4F, PLA2G7, PLA2R1, PLAU, PLAUR, PLB1, PLBD1, PLCB1, PLCD1, PLCD3, PLCXD3, PLD1,
PLEC, PLEK2, PLEKHA6, PLEKHA8, PLEKHB2, PLEKHF2, PLEKHG1, PLEKHG2, PLEKHG3, PLEKHH1, PLEKHM2, PLET1, PLPP6, PLPPR5, PLTP, PLXDC1, PLXNB2, PLXNC1, PLXND1, PM20D1, PMEPA1, PMFBP1, PMP22, PNCK, PNLIPRP2,
PNMA2, PNMA8B, PNPLA3, PODN, PODXL, POPDC1, POPDC2, POPDC3, POR, POU2F3, POU3F2, POU4F2, POU5F1, POU6F2, PPARG, PPARGC1B, PPFIA3, PPFIA4, PPP1R16B, PPP1R36, PPP1R3D, PPP1R3G, PPP1R9B, PPP2R2B, PPP2R2C,
PPP2R5B, PPP3CC, PPP6C, PPT2, PRAMEF12, PRDM13, PRELID2, PRELP, PREX1, PREX2, PRICKLE3, PRIMA1, PRKAG1, PRKAR2A, PRKCH, PRM3, PRND, PROCR, PROK1, PROSER2, PRPH, PRPH2, PRR13, PRR5L, PRR7,
PRRC1, PRRT4, PRRX2, PRSS12, PRSS23, PRSS35, PRSS38, PRSS56, PRTN3, PSAP, PSD, PSD4, PTAR1, PTGIR, PTGS1, PTGS2, PTPN12, PTPN20, PTPN7, PTPRB, PTPRD, PTPRE, PTPRM, PTPRS, PTPRU,
PTPRVP, PTTG1, PTX3, PVR, PXDC1, PXN, PXYLP1, PYGL, PYY, QKI, QNG1, QPCT, QPCTL, QRFPR, RAB11A, RAB11FIP5, RAB12, RAB17, RAB29, RAB32, RAB3B, RAB44, RAB4A, RAB5B, RAB5C,
RAB6B, RAB7B, RAB8B, RAB9B, RABAC1, RACGAP1, RACK1, RAD21, RALB, RALY, RAMP1, RAMP2, RANBP1, RAP1GAP2, RAP2C, RAPGEF3, RASA4, RASAL3, RASD2, RASGRF2, RASL10A, RASL11A, RASL12, RASSF8, RASSF9,
RBFOX1, RBM15, RBM20, RBM44, RBP4, RCAN2, RCN1, RDH16, REC114, REEP1, REG3A, RELL1, RETREG1, RETSAT, REV3L, REXO2, RFLNA, RFLNB, RFPL4B, RFX2, RFXAP, RGCC, RGS11, RGS19, RHBDF2,
RHBDL2, RHBG, RHOBTB1, RHOC, RHOF, RHOU, RIBC2, RIC3, RILP, RIMBP2, RIN1, RIN3, RIPK3, RIPOR1, RIPPLY3, RLBP1, RMDN2, RMRP, RNASE2, RNASE4, RNASEL, RNASET2, RND1, RND2, RND3,
RNF112, RNF128, RNF13, RNF148, RNF186, RNF19B, RNF213, RNF224, RNU11, ROBO3, ROBO4, ROM1, ROPN1, ROPN1L, ROR2, RPL11, RPL36AL, RPL8, RPP25, RPS15A, RPS17, RPS20, RPS27A, RPS3A, RPS6KA4,
RPS9, RPSA, RPUSD1, RRAS, RSPH10B2, RSPH9, RTF1, RTKN, RTL5, RTL8B, RTN4R, RTN4RL1, RTP3, RUNDC3A, RUNX3, RUSC2, RXRA, S100A10, S100A11, S100A13, S100A14, S100A16, S100A3, S100A4, S100A6,
S100A7A, S1PR4, SAA2, SAA3P, SACK1B, SAMD14, SAMD4A, SAMD5, SAPCD1, SARDH, SATB2, SBSN, SCAF1, SCAMP1, SCARA5, SCD, SCD5, SCEL, SCML2, SCML4, SCN1B, SCN2B, SCNN1A, SCRG1, SCRN1,
SCUBE2, SCX, SDC1, SDC3, SDCBP2, SDR39U1, SEC14L1, SEMA3A, SEMA3B, SEMA3F, SEMA4A, SEMA4B, SEMA4F, SEMA4G, SEMA5A, SEMA7A, SERPINA1, SERPINB1, SERPINE1, SERTAD1, SERTM1, SEZ6, SFRP1, SFXN3, SGCA,
SGCZ, SGMS2, SGPL1, SGPP1, SGPP2, SH2D3C, SH2D4A, SH2D4B, SH3BP1, SH3BP4, SH3BP5, SH3D19, SH3GLB1, SH3PXD2A, SH3RF1, SH3TC1, SHANK3, SHBG, SHISA5, SHISA7, SHOX2, SHROOM1, SHTN1, SIDT2, SIGIRR,
SIKE1, SIPA1L1, SIX2, SIX3, SLC10A1, SLC15A1, SLC16A5, SLC16A6, SLC16A9, SLC17A7, SLC18A1, SLC19A3, SLC1A1, SLC1A5, SLC22A1, SLC22A15, SLC22A16, SLC22A17, SLC22A25, SLC23A3, SLC25A20, SLC25A39, SLC26A1, SLC26A10P, SLC26A4,
SLC26A9, SLC28A3, SLC29A3, SLC2A10, SLC2A3, SLC30A1, SLC32A1, SLC35E4, SLC35G1, SLC35G6, SLC36A2, SLC36A4, SLC37A2, SLC38A3, SLC39A11, SLC39A3, SLC39A4, SLC39A9, SLC41A1, SLC43A3, SLC44A1, SLC45A3, SLC46A1, SLC4A1, SLC4A11,
SLC4A3, SLC4A7, SLC51A, SLC52A3, SLC5A2, SLC5A3, SLC5A7, SLC5A8, SLC60A2, SLC66A2, SLC66A3, SLC67A1, SLC6A12, SLC6A13, SLC6A7, SLC6A8, SLC7A1, SLC7A4, SLC8A2, SLC8B1, SLCO1B3, SLCO2A1, SLCO2B1, SLCO3A1, SLFN12L,
SLK, SMARCD2, SMIM14, SMOX, SMPDL3A, SMURF1, SNAI1, SNAP91, SNCG, SNX1, SNX15, SNX16, SNX18, SNX20, SNX3, SNX7, SOBP, SOHLH2, SORBS3, SORCS2, SOX10, SOX17, SOX30, SOX8, SOX9,
SP110, SP7, SPACA1, SPACA4, SPACA7, SPARC, SPATA20, SPATA22, SPATA2L, SPATA32, SPATA6, SPEG, SPESP1, SPHK1, SPI1, SPINK2, SPMIP5, SPMIP7, SPMIP8, SPMIP9, SPNS3, SPRR2E, SPSB1, SPSB4, SPTBN2,
SPZ1, SRGAP1, SRR, SRRM3, SRRM4, SSTR2, ST14, ST3GAL1, ST8SIA1, ST8SIA4, ST8SIA6, STAC2, STARD8, STIM2, STK32B, STK32C, STK35, STK4, STMN2, STMN3, STOM, STOX1, STPG1, STPG3, STRA8,
STRIP2, STRN, STXBP5L, STYXL1, SUOX, SUSD2, SUSD3, SVOPL, SYCE1L, SYCN, SYCP1, SYNC, SYNDIG1, SYNE1, SYNE2, SYNGAP1, SYNGR2, SYNJ2, SYT1, SYT10, SYT17, SYT6, SYTL1, SYTL3, TAAR8,
TAB3, TAC1, TACC1, TACC2, TACR2, TACSTD2, TAF7L, TAFA1, TAFA3, TAGLN2, TAMALIN, TAOK1, TAOK3, TAPBP, TAX1BP3, TBC1D12, TBC1D2, TBC1D21, TBC1D5, TBC1D8, TBX1, TBX18, TBX3, TBXA2R, TCAM1P,
TCF21, TCF23, TCF7L2, TCHH, TCIM, TCL1A, TCP11X2, TDRD6, TDRD7, TDRP, TEAD3, TEAD4, TENM4, TENT5B, TENT5C, TEP1, TES, TESC, TEX101, TEX12, TEX13B, TEX19, TEX35, TFCP2, TFCP2L1,
TFF2, TFR2, TGFA, TGFB1, TGFB1I1, TGFBR2, TGM1, TGM2, TGS1, THAP7, THBD, THEM5, THRB, THRSP, THSD1, THY1, TICAM1, TIE1, TIMP1, TINAGL1, TINF2, TIRAP, TK1, TKTL2, TLCD2,
TLE2, TLE5, TLE6, TLN1, TLNRD1, TLR2, TLX2, TLX3, TMC6, TMC7, TMC8, TMED6, TMEM108, TMEM120A, TMEM121B, TMEM130, TMEM132D, TMEM132E, TMEM14A, TMEM151A, TMEM178B, TMEM179, TMEM18, TMEM184B, TMEM198,
TMEM200A, TMEM231, TMEM37, TMEM38A, TMEM38B, TMEM45B, TMEM61, TMEM62, TMEM63C, TMEM89, TMEM92, TMIE, TMLHE, TMOD3, TMPRSS11D, TMPRSS6, TMSB10, TWNK, VCF1
